Go 6976
Homo sapiens, DSigDB

Evidence: Therapeutic Target Database

Inhibitor (11):
- MAPK8 (mitogen-activated protein kinase 8)
- MAPK14 (mitogen-activated protein kinase 14)
- AKT3 (AKT serine/threonine kinase 3)
- MAPK11 (mitogen-activated protein kinase 11)
- AKT1 (AKT serine/threonine kinase 1)
- PRKCZ (protein kinase C zeta)
- AKT2 (AKT serine/threonine kinase 2)
- MAPK12 (mitogen-activated protein kinase 12)
- LCK (LCK proto-oncogene, Src family tyrosine kinase)
- RELA (RELA proto-oncogene, NF-kB subunit)
- SGK1 (serum/glucocorticoid regulated kinase 1)
